Transcription factor: SP100 (SP100 nuclear body protein)
Species: Homo sapiens
Database: ChEA3 tissue library, fibroblast
Content: genes co-expressed with the factor in samples of this tissue

Co-expressed genes (300):
OXA1L RP11-38O23.4 HEPACAM NEDD9 ZNG1C SPAAR AC010522.1 NKAP SC22CB-1E7.1 ICAM4 NPIPB4 DPPA4 BHMT IBA57 RP1-258N20.3 XAF1 ZNF969P GON4L LINC00265-3P LONP2 NCALD MATN4 ZNF302 PSG2 TRIM38
RP5-859M6.1 CTD-2347I17.1 AL049794.1 ATF6 AQP6 BP-21201H5.1 RP5-1100H13.3 ZG16 AC011380.8 KMT5AP1 IDO2 TP53AIP1 GFRAL SP110 RPL27A RPL14P1 RAB12 NT5C3AP1 GPRC5C FER1L4 SLC4A1 STAG2 PARD6B CFAP251 CSF2RA
MX2 ZFP91-CNTF RPS4XP8 OAS1 IFI44L CACNG8 IFI44 PARP14 LAT WDR74 SSTR2 IRF9 PLSCR1 ARSG SCTR SYTL1 OAS2 BTBD9 NDUFV3 CLIP1 SYT12 NPM1P5 DBP PCDH9 RP3-375P9.2
BTBD7P1 A1BG HERC6 DPEP1 VDAC1P5 BPNT1 SAMD9L DDX60 MUC21 RP11-8J23.1 OAS3 BTN3A2 RP11-820K3.2 CALCOCO2 PPP1R13L RPS10P27 GOLGB1 RPL13AP3 SAMD9 BCL2L15 HYKK RP11-832N8.1 KCNE1 DTX3L ANKS4B
SUMO2P6 MSANTD2P1 FILIP1 PPIAP31 H2AC6 KCNA7 MX1 VDAC1P8 RIGI APOOL RP11-140L24.4 H2BP2 PARP9 KCNJ15 IFI35 SRGAP1 APOL2 ZNF273 TLR3 TTC17 RPS3AP44 PKMP1 SLC25A45 RP11-302B13.5 VRK3
AP005901.1 SLC35E3 RP11-32B5.1 NPM1P21 SLC25A37 RP11-141P6.1 GDPGP1 BCAS4 HNRNPA1P35 SRPK3 RP11-335F8.2 UBE2MP1 RPL13P2 LGMNP1 TTL CSTL1 RBPJL BNIP3P28 IFIH1 AC013474.4 TMOD3 CEP112 C9orf78 DADB-127H9.10 S1PR2
ZNFX1 B2M RPS10P28 ACTG1P11 ACTG1P2 ZNF493 FEM1A CTD-2521M24.4 CXCL16 RP11-274B21.12 RBM34 KRT33A RPL7AP6 ZNG1E ZNF726 IFI16 RP11-356M20.2 STAT2 DCP1A PHACTR1 KIF6 DNASE1 ZBTB25 LRAT RP11-804M7.1
SINHCAFP3 ZNF414 UBAP2 ZNF383 LRRC69 CTC-281F24.2 RP11-144L1.8 RBM39 RP11-706O15.8 SLC52A1 CALM2P1 RPSAP48 IKZF3 SCYL3 RPL31P1 HNRNPA3P14 WBP2NL RP11-503N18.5 CABP4 CCDC144BP ZNF556 TPI1P1 CTD-2287O16.1 PHC3 RPS6KA6
RP11-53I6.1 TBXA2R RP11-347J14.4 DNAH9 ZNF527 NUBPL CLDN18 CYP20A1 NPM1P31 RP11-312J18.5 RAB2B RPL18AP3 ACTBP11 RPLP0P2 OSBPL2 UQCRHL SAMHD1 IFT38 RP11-24M17.3 KCNJ3 FTH1P2 ST13P19 CMPK2 RPL23AP71 RPS6KA5
GABPB2 RP11-79L9.2 HRG HSPA8P5 ZNF713 RPS10-NUDT3 BOD1L1 SPIRE2 RP13-198D9.4 RUFY2 HNRNPA1L3 PSMB9 SLC36A2 H4C8 TSLIG1 ZNF506 RPS27L MORN3 FBXL20 CCL5 CERS5 GGT6 HSP90AA2P RP11-281J9.1 CTD-2116N17.1
ASRGL1 TPM3P8 AP1M1 TMEM192 GPR37L1 RP11-386I14.3 RRP15 SLC37A2 CLEC7A RP11-506B6.7 RP11-7D5.2 PLEKHA3 EFCAB11 EIF4A1P4 IFIT1 MIX23P2 SCAND2P FNIP1 H2BC12 RP11-436H11.1 EPSTI1 DDX60L KCNMB1 DPF1 ZNF169
FGD2 PPIAL4A OTOA RP11-79P5.10 DRC12 SLC30A2 NMNAT1 RP11-65J3.6 EIF4A1P5 RP11-307E17.11 IFI6 NEK5 TNIP3 URI1 FAM114A1 ARK2C ISLR2 NPM1P22 RP11-166B2.1 ARHGAP44 RCSD1 MAFF ZPR1 APOBEC3G ZNF544
